Gene list: PMC8995652-Table 10.XLS-hsa-miR-449a-HNF4A HNF4A
Species: Homo sapiens
Database: Enrichr library Rummagene transcription factors
Study: PMC8995652
Set type: gene sets mined from supplementary tables of open-access papers
Resource: https://rummagene.com/

Genes (27):
ANKRD52 ADAMTS1 ENAM CCL22 RRAS S1PR3 ZNF449 FLOT2 CDK4 HNRNPUL1 KCNK2 MYNN PAPPA2 ZCCHC24 TMPRSS6 TPP1 MBD6 ANXA5 ADGRA2 IGF2BP1 CLDN19 CBX2 TACR1 RAB6B RTN4
GPR55 GPR85
